FOXP4
Homo sapiens, Harmonizome dataset Pathway Commons Protein-Protein Interactions

forkhead box P4. This gene belongs to subfamily P of the forkhead box (FOX) transcription factor family. Forkhead box transcription factors play important roles in the regulation of tissue- and cell type-specific gene transcription during both development and adulthood. Many members of the forkhead box gene family, including members of subfamily P, have roles in mammalian oncogenesis. This gene may play a role in the development of tumors of the kidney and larynx. Alternative splicing of this gene produces multiple transcript variants, some encoding different isoforms. [provided by RefSeq, Jul 2008] (NCBI Entrez Gene Database, 116113)

Link: http://www.ncbi.nlm.nih.gov/gene/116113
Set type: interacting protein
Association: protein-protein associations from low-throughput or high-throughput protein-protein interaction data
Measurement: association by data aggregation

Genes (7):
- DEGS1 (delta 4-desaturase, sphingolipid 1)
- FOXP1 (forkhead box P1)
- FOXP2 (forkhead box P2)
- MKI67 (marker of proliferation Ki-67)
- SOX2 (SRY-box transcription factor 2)
- SUMO2 (small ubiquitin like modifier 2)
- UBC (ubiquitin C)
